GO term: Delta14-sterol reductase activity
Species: Sus scrofa
Database: Gene Ontology annotations
Description: Catalysis of the reaction: NADP+ + 4,4-dimethyl-5-alpha-cholesta-8,24-dien-3-beta-ol = NADPH + H+ + 4,4-dimethyl-5-alpha-cholesta-8,14,24-trien-3-beta-ol.
Identifier: GO:0050613
Synonyms: C-14 sterol reductase activity; D14-sterol reductase activity; sterol C-14 reductase activity
Parent terms: is a oxidoreductase activity, acting on the CH-CH group of donors, NAD or NADP as acceptor
Aspect: molecular function
Evidence codes: IBA biological aspect of ancestor; IEA electronic annotation

Genes annotated directly (2):
- LBR (lamin B receptor): enables, IEA
- TM7SF2 (transmembrane 7 superfamily member 2): enables, IEA; IBA
